Organism: Xenopus laevis
Source: Gene Ontology annotations
Aspect: molecular function
Evidence codes: IEA electronic annotation

Genes annotated directly (2):
- ganab.L (glucosidase II alpha subunit L homeolog): enables, IEA
- ganab.S (glucosidase II alpha subunit S homeolog): enables, IEA

GO term: Glc2Man9GlcNAc2 oligosaccharide glucosidase activity
Catalysis of the reaction: Glc(2)Man(9)GlcNAc(2)-[protein] + H2O = GlcMan(9)GlcNAc(2)-[protein] + beta-D-glucopyranose.
Identifier: GO:0106407
Parent terms: is a alpha-glucosidase activity
